# positive regulation of locomotion

Organism: Macaca mulatta
Source: Gene Ontology annotations
Aspect: biological process
Further genes annotated only to more specific terms: 428
Evidence codes: IEA electronic annotation

Any process that activates or increases the frequency, rate or extent of locomotion of a cell or organism.

Genes annotated directly (3):
- AGER (advanced glycosylation end-product specific receptor): involved in, IEA
- BMPR2 (bone morphogenetic protein receptor type 2): involved in, IEA
- POPDC1 (popeye domain cAMP effector 1): involved in, IEA

Identifier: GO:0040017
Synonyms: up regulation of locomotion; up-regulation of locomotion; upregulation of locomotion
Parent terms: is a regulation of locomotion; is a positive regulation of biological process
Regulates: positively regulates locomotion
Child terms with annotated genes: positive regulation of chemotaxis (100); positive regulation of cell motility (422)
